# Arf guanine nucleotide exchange factors (ARFGEF)

Organism: Drosophila melanogaster
Source: FlyBase gene groups

Members (6):
- CG9175 (uncharacterized protein)
- Efa6 (Exchange factor for Arf 6)
- garz (gartenzwerg)
- Sec71 (Secretory 71)
- siz (schizo)
- step (steppke)

Identifier: FBgg0000343
Parent terms: subgroup of Ras superfamily guanine nucleotide exchange factors (RAS-SF-GEF)
